acid pH resistance: decreased (acetate)
Saccharomyces cerevisiae S288C, Saccharomyces Genome Database phenotype annotations

Parent terms: is a acid pH resistance: decreased

Genes whose perturbation gives this phenotype (1):
- ACH1 (acetyl-CoA hydrolase): null, classical genetics, acetate provided as carbon source in pH 5.0 medium, mutant fails to grow PMID:19298859
